hsa-miR-125b
Homo sapiens, Harmonizome dataset TargetScan Predicted Conserved microRNA Targets

Link: http://www.targetscan.org/cgi-bin/targetscan/vert_70/targetscan.cgi?mirg=hsa-miR-125b
Set type: microRNA
Association: target gene-microRNA associations predicted using conserved miRNA seed sequences
Measurement: association by computational motif search

Genes (844):
SLITRK6, ZSCAN29, LACTB, PCTP, NPL, LFNG, ANKRD42, GANC, MCL1, WARS1, OSBPL9, FUT4, DRAM2, STARD13, ENPEP, ZNF460, BIN2, ELAC2, TRIM71, DPH2, DUS1L, SLC39A9, XKRX, TBC1D1, LBH,
ZSWIM5, THEMIS2, C19orf38, HINFP, ARSI, FLVCR2, RFXANK, TBC1D8B, PPAT, GTPBP2, TTPA, EPO, PPP4R3A, IER3IP1, TSTD2, MAP3K10, TOR2A, GK5, SWSAP1, SLC26A6, PSTPIP2, MFHAS1, CYP24A1, LDAH, SLC4A10,
RBM20, MBD1, CRB2, SCARB1, MAN1B1, FBXW4, ZSWIM6, C6orf47, FOXD2, MYT1, ENPP1, SSTR3, COL4A3, TSEN54, ERBB3, VPS4B, CCR2, RAPGEF5, CCNJ, ACER2, RUFY3, SEMA4D, PRRC1, BCAN, TAF9B,
NHSL3, PPT1, ORC2, PSMB8, ABHD6, KLF13, INTS7, LIPA, GLB1L2, NUP210, SLC4A8, SLC46A3, NEU1, VSIR, CPSF6, ZNF343, LRRC10B, SLC35A4, ACHE, SH3TC2, TRIAP1, RABL6, PRXL2A, HCN3, CYB5D1,
ZNF304, GCNT1, TNFSF4, SMG1, NIPAL4, CGN, EIF2B5, C1orf210, EXO5, ABTB1, CASP2, EVA1A, GALNT14, SPEG, RABEP2, MAP3K11, GFUS, MLF2, MAPK12, DIS3L2, HDDC3, CDC42BPG, IRF4, PCSK7, CGREF1,
KLHL6, SAMD10, TTC7A, ZNF792, EIF1AD, RND2, ESRRA, ZNF691, ANKRD29, ZNF385A, ZNF624, SH3BP5L, PGAP3, FAM169BP, PRDM1, SPTB, SIRAL2, ANAPC16, CDH5, SEMA4C, LRFN2, UBN1, USP2, BMPR1B, UCK2,
RAF1, SLC25A15, DIRAS1, GGA2, KMT5C, CHTF8, ABHD3, RPS6KA1, CORO2A, VTCN1, CACNB3, SYVN1, TNFAIP3, PRMT2IP, TMEM161B, TAT, MICALL1, KCNS3, PTPN18, ANPEP, ZFYVE1, SUV39H1, NCKAP5L, BAK1, NT5DC1,
ASPHD1, DHX33, PMM2, GFOD2, NBEAL2, TMPRSS13, RUSC2, CCDC142, AGO2, TOMM40, TP53INP1, KLC2, SRRM3, RBM38, DYNLT3, EBF4, TAFAZZIN, CDC42SE1, DENND6A, RETREG2, CSNK2A1, TRIM7, PARP14, SOX11, HOXD9,
IST1, HOMEZ, SACK1F, SLC68A1, KDM4B, KCNIP3, FOXK2, ETV6, ACTMAP, PRSS35, PPME1, RHOQ, ANO6, GLIPR1, ZC3H7B, DPF2, BAP1, VDR, MAP3K13, MAMDC2, OGFR, SERTAD3, M6PR, DGAT1, GPC4,
SULT4A1, SZRD1, FAM107B, NIN, GPR107, NIBAN2, HOXB3, HIF1AN, SGSM2, THY1, ATP10D, RBM7, MFN1, AGGF1, CLEC16A, ACACB, UBE2G1, TRIL, SRPRB, GALNT7, NATD1, LNPEP, LOXL1, SLC7A1, TMEM168,
ENTPD1, BDH1, UBL4B, PRTG, ELOVL6, PCGF6, ANKRD50, SMURF1, TYSND1, ENTPD4, SLC38A9, NECAB3, AKT1S1, ASB13, TMEM120B, ALPK3, SMCR8, DDX42, ST6GAL1, SEMA4F, PACS2, SLC16A6, KCNH7, FLOT2, NKAPD1,
LIN28A, SH3BP4, TXNRD1, BRWD1, SLC39A13, CABP5, MYO18A, MSI1, NKPD1, IL6R, NDRG3, SYDE2, ANKRD33B, NRXN1, TRAPPC6B, ALDH1A3, OPALIN, CHAMP1, GMIP, PTPA, LCLAT1, PODXL, SLC4A4, ARID3B, TMEM101,
KCTD21, RREB1, SEMA4B, SHISAL1, ATP5MC2, CYTH1, NXF1, COPZ1, OLFML2A, KCTD15, TBX4, MEGF8, LIFR, BORCS6, WIPF2, EMID1, RAPGEFL1, USP8, NCLN, SBNO1, RS1, USP45, SLC17A7, FOXS1, BCL2L12,
UBE2R2, MGAT4A, ELOVL4, IL16, SAR1B, RAB3D, FBXO45, UBR2, GOPC, CCDC71L, KPNA6, PTH1R, SANBR, NCOR2, GPR153, QSOX2, SLC6A17, SEL1L, PROX1, HK2, FAT4, RBAK, GPATCH8, ASIC1, FAABTP,
RASL10B, MYO7A, NCAN, RALGPS2, PI4K2B, CAMSAP3, UBE2L3, LGI2, STAT3, ASB4, RMND5A, B3GALNT2, SCRT2, STXBP5L, TIMM17B, ADAM9, ACSL6, ITGA9, RHOT2, TGOLN2, HAPLN1, STMN3, RET, PRKAA2, TMEM26,
MTUS1, USP37, KCNH4, ACOT13, ULK3, ARID3A, SARM1, MED15, ENTPD3, BMF, ABCC4, BPNT2, CDR2L, RIT1, SYN2, PLEKHA8, HCN1, KHNYN, PPP2CA, SIRT7, GGT7, APC, ZBTB37, ZNF76, ANKRD44,
PSMD7, VPS36, GDNF, TLE3, CBLL1, IER2, NEMP1, SLC35C1, DAZAP2, FGFR2, BAG4, GJC1, GRK2, CPEB3, KNOP1, ZNF281, ZNF12, RIPOR2, NECTIN2, SLCO2A1, USP12, GRB10, COPS7B, NKIRAS2, UBTD1,
ZBTB33, HCN4, PDE7A, CNNM1, MIGA1, DPP9, RBM24, MAP2K7, FUT1, VEGFA, SMG5, DNAJB5, ST8SIA4, PIP5KL1, CLIP2, TMBIM6, BRPF1, CCBE1, CD300LF, CD248, ZSWIM4, STX6, CECR2, SHTN1, ARFGEF3,
MTF1, SUN1, RFX5, RASGRF1, CELSR2, GRHL1, NAIF1, ECE1, NEO1, LIF, BAZ2A, IFFO1, PLAGL1, GLS, TACC2, TLK2, FAM53C, TRIB2, MIMS2, ANGPT2, DNAJC14, SLC24A2, ZFP62, ATOH8, ARHGEF1,
TMEM198, ZNRF3, RASAL2, ELOVL1, TRAF6, PHF23, LURAP1L, CPM, LRP4, HNRNPUL2, NEDD9, CDK16, EIF4EBP1, RNF121, HOXD1, PLEKHM3, AMER2, GRIN2A, DUSP6, MAP3K1, BCLAF3, LAMA4, NAA25, SRSF6, NIP7,
ST6GALNAC6, MAVS, SLC7A6, MAPRE2, TMEM123, ATP13A3, GAB4, REST, IKZF4, DIS3, GLTP, TSPAN12, TMEM132E, ZCCHC8, DTX4, ELL, FGF9, PEAK1, PHC2, SLCO2B1, SCARA5, VCPIP1, AREL1, TDG, TRPS1,
SLC8A2, CEP85, CDK19, JADE2, ADAMTS14, SESTD1, EDEM1, OVOL1, SORT1, WDR1, KIAA0319L, NRG3, SRF, CORO7, ZBTB7A, VANGL1, TMED9, OTUB2, SVIP, SLC71A2, TMEM170B, VAV3, UNC5C, DOCK3, RNF144A,
DCTN1, ERCC6, BCAT1, TMCC2, ZKSCAN5, DUSP7, USP38, FOXQ1, INO80D, ESRRG, PDPR, MMP11, ATP2B3, PPP1R37, BCL2L2, NAGA, TAF5L, LPCAT4, UBR7, LRRC8A, ARCN1, MIB1, KCNK10, QKI, ZNF704,
TMEM201, PHF20, PELI2, IGSF11, CACNA1B, KLHL24, TMEM87B, CCNJL, FGFR1, SMAD2, PPM1H, FURIN, RASSF3, PPP2R5C, RAB8B, PGP, DNAJB2, UBE2J1, VPS37B, POU2F2, ANTXR2, ESYT1, DNAL1, TMEM135, FBXO10,
MEGF9, TENT5A, LONRF2, RAB6B, SOCS4, PPP1CA, ZNF236, SPSB1, FAM174B, YWHAG, NUMBL, PARM1, GAB2, CACNB1, SCN5A, RASGEF1A, PGCKA1, CDKN2B, TMEM86A, LYPLA2, PHYHIP, CIBAR2, GAS2L1, KCNA1, FGF14,
MUL1, MAPKAPK2, PIK3CD, AKAP19, NIPA1, SLC27A4, DUSP3, E2F3, USP46, ZNF652, MTMR3, ST18, CLDN12, MSRB3, TET3, CORO2B, PTAR1, SCARF2, RYBP, FAM135B, ITGB3, TLCD5, LCORL, GRSF1, FNDC3B,
FAM131B, MARK2, SH2B3, PPM1A, MAP3K3, DICER1, SNX18, ARF3, ANKRD13B, UBASH3B, B4GALT6, FAM234B, RGS6, GPC6, PHOX2B, WIZ, EIF5A2, LIMK1, PCNX1, DNAL4, RETREG3, ZMYM2, PAFAH1B1, LIN28B, KCNJ12,
HMGB3, SLC18A3, DPYSL4, BBC3, EDC3, KLF16, MXRA8, MAPK14, KATNIP, PPP1R9B, CACNB2, CRAMP1, CDS2, PPARA, COL11A2, ADCY1, UVRAG, EPHA10, REEP3, ABL2, AKAP13, ADAMTS4, BMPR2, SRGAP2, MKNK2,
TET2, SPSB4, KCNH3, PIP4K2B, ADAM11, CRTC1, LRRC8B, SASH1, MASP1, KSR2, KCNH1, ATP1B4, ACVR1C, ZNF148, LIMD2, NRM, TNFRSF1B, ADAMTS15, ATG4D, RIMKLA, FRAS1, HIC2, HYCC2, SNX27, RORA,
SCN4B, ATXN1L, BRSK2, ABR, ADGRG5, LCOR, ZDHHC7, ETS1, RNF144B, YES1, CSRNP3, MSL1, PIK3C2B, RAB22A, UBE2W, TAOK1, CDC14B, SGPL1, VANGL2, EAF1, RAP1GAP2, YOD1, MIDEAS, PDK3, ZDHHC9,
ABL1, RNF44, ONECUT2, MAF, B4GALT1, IQSEC2, APBA1, KLF3, SACK1H, SMAD4, DAGLA, SP7, RHOBTB2, BACH1, SHISA6, SYT2, CREB1, MEF2D, IPMK, MOCS1, SEPTIN11, ZNF518A, SLC23A2, ATXN1, VAX1,
NAA40, DVL3, CTDSP2, ATXN3, ATXN7L3, MXD4, ZBTB38, CACNG2, LSM8, BSN, NFIB, MTUS2, DCP1A, TADA2B, TSHZ2, RAB3IP, IP6K1, ZBTB34, LYPD6, CBX7, RNF222, SNTB2, PIP5K1C, SLC25A53, ZC3H12B,
SUSD6, SNAP29, DAAM2, CCDC85C, YIPF6, SCN2B, FOXN3, ZBTB43, ZBTB47, LUZP1, NOS1AP, SETD7, MAPK1IP1L, PLXNA1, JMY, GDF11, AHRR, MBNL3, LPP, SLC31A1, SCD, RBFOX2, ERBB4, ELAVL1, ZNF664,
NUP50, CORO1C, ZNF395, SP1, TSPAN14, SCRT1, POU2F1, TEF, CSNK1G1, ANKH, TMEM229B, FAM78A, PLAGL2, GRIP2, GPR173, ZNF512B, BCL2, ZNF618, E2F2
